GO term: negative regulation of cellular response to testosterone stimulus
Species: Rattus norvegicus
Database: Gene Ontology annotations
Description: Any process that stops, prevents or reduces the frequency, rate or extent of cellular response to testosterone stimulus.
Identifier: GO:2000655
Parent terms: is a negative regulation of cellular process; is a negative regulation of response to stimulus; is a regulation of cellular response to testosterone stimulus
Regulates: negatively regulates cellular response to testosterone stimulus
Aspect: biological process
Evidence codes: ISO sequence orthology

Genes annotated directly (1):
- Sirt1 (sirtuin 1): involved in, ISO
